Organism: Mus musculus
Source: Alliance of Genome Resources curated wild-type expression
Aspect: anatomical structure

Genes expressed here (3):
- Serpinh1 (serine (or cysteine) peptidase inhibitor, clade H, member 1): (TS21, immunohistochemistry) PMID:9880238
- Hmga1 (high mobility group AT-hook 1): (TS25, RNA in situ) PMID:8957086
- Fgfrl1 (fibroblast growth factor receptor-like 1): (TS25, RNA in situ) PMID:12813049

Further genes annotated to more specific terms (249):
Adam10, Adam17, Adam8, Alox12b, Anxa8, Arglu1, Arhgap29, Ascl2, Ascl4, Asprv1, Atoh1, Atp1b4, Avil, Bcam, Birc5, Bmp2, Bmp4, Bnip3, Ccl17, Ccn2, Cd3e, Cdh1, Cdsn, Celsr1, Celsr2,
Cers4, Cfl1, Clca3a1, Clca3a2, Cldn1, Cnn2, Col3a1, Crabp1, Crabp2, Cyfip2, Des, Dgkq, Dkk4, Dll1, Dll3, Dll4, Dlx3, Dmd, Dmpk, Dsc2, Dst, Dstn, Dtx1, Dtx3l, Dusp14,
Ecm1, Edar, Egfr, Egln1, Egln2, Egln3, Eln, Emcn, Eno1, Epas1, Ephb6, Ercc1, Eya1, Fa2h, Fabp4, Fabp5, Far2, Fgf2, Fgf20, Fgf7, Fgfr2, Flg, Flnc, Flt4, Fmo2,
Fn1, Foxa2, Foxa3, Foxc1, Fras1, Frem1, Frem2, Frem3, Fzd1, Fzd2, Fzd3, Fzd4, Fzd5, Fzd6, Fzd7, Fzd8, Fzd9, Gja5, Gjb2, Gjb5, Gli1, Gm12606, Gm2a, Golim4, Grhl3,
Grip1, Hes1, Hes5, Hey1, Hey2, Heyl, Hif1a, Hif1an, Hk2, Hoxa1, Hoxa2, Hoxa4, Hoxb2, Hoxb3, Hoxb4, Hoxb5, Hoxb6, Hoxb7, Hoxb8, Hoxb9, Hoxc4, Hoxc8, Hoxd4, Icam1, Id4,
Igfbp4, Il18, Il1b, Il33, Inhbb, Irf6, Itga4, Itga9, Itgam, Ivl, Jag1, Jag2, Klf3, Klk5, Klk7, Krt1, Krt10, Krt14, Krt15, Krt17, Krt18, Krt5, Krt75, Krt76, Krt8,
Lamc1, Lce1b, Lgals7, Loricrin, Lypd3, Lyve1, Map2, Mef2b, Met, Mir10a, Mir205, Mki67, Mmp2, Mmp9, Myc, Myh10, Myh14, Myh2, Myh9, Myod1, Myog, Myom3, Ncam1, Nefh, Nes,
Nfix, Nlrp10, Notch1, Notch2, Notch3, Notch4, Npnt, Nr3c1, Nrp2, Pax7, Pdgfa, Pdgfra, Pdpn, Pecam1, Pitx2, Podxl, Postn, Pou2f3, Prkaca, Prox1, Ptch1, Ptger1, Ptger2, Ptger3, Ptger4,
Ptgs1, Ptgs2, Pvalb, Rgs5, Rock2, Rspo1, Rspo3, Ryr1, Sbsn, Sdcbp, Sema4b, Serpina12, Serpine1, Shh, Six1, Slc27a4, Slc2a1, Smpd3, Sostdc1, Spink5, Stat3, Tesc, Tfap2a, Tgfa, Tgfb1,
Tgfb2, Tgfb3, Tgfbi, Tgfbr2, Tie1, Tnf, Tnmd, Tob1, Trps1, Tsku, Tslp, Upk1b, Vcam1, Vegfa, Wincr1, Wnt10a, Wnt10b, Wnt11, Wnt3, Wnt4, Wnt5a, Wnt6, Wnt7a, Wnt7b

Structure: back of trunk
Identifier: EMAPA:35162
Parent terms: part of trunk
Child terms with annotated genes: back musculature (33); back skin (221); upper back (45); back connective tissue (1)
